Rac GTPase binding (GO:0048365)
Caenorhabditis elegans, WormEnrichr library GO Molecular Function GeneRIF

Set type: genes linked to the term through PubMed papers that mention both

Genes (54):
ani-1, apr-1, cacn-1, cdc-42, ced-1, ced-10, ced-12, ced-5, ced-7, chdp-1, crml-1, cyk-4, git-1, gsk-3, hlh-2, ina-1, max-2, mig-10, mig-2, mig-39, mom-5, mtm-1, nrf-5, pak-1, par-5,
pat-2, pdr-1, pix-1, plx-1, psr-1, pvf-1, rab-11.1, rab-5, rac-2, rack-1, rhgf-1, rho-1, rin-1, rpm-1, sli-1, smp-1, srgp-1, tbc-2, unc-115, unc-34, unc-40, unc-5, unc-6, unc-73, unc-89,
vab-8, vav-1, wsp-1, wve-1
